Organism: Homo sapiens
Source: Rat Genome Database disease ontology annotations
Evidence codes: IAGP association of genotype and phenotype

Genes annotated directly (1):
- ANO1 (anoctamin 1): IAGP from ClinVar; IAGP from OMIM; IAGP from ClinVar PMID:25741868

Disease: Moyamoya Disease 7
A cerebrovascular disease that leads to strokes and neurologic deficits. Caused by heterozygous mutation in the ANO1 gene on chromosome 11q13.
Identifier: DOID:9005419
Synonyms: MYMY7
Parent terms: is a Moyamoya disease
